Gene list: glucose catabolic process to pyruvate
Species: Homo sapiens
Database: Harmonizome dataset GO Biological Process Annotations 2025
Link: http://amigo.geneontology.org/amigo/term/GO:0061718
Set type: biological process
Association: gene-biological process associations from curated gene annotations
Measurement: association by literature curation

Genes (16):
PFKM HOOK2 TAC4 ENO2 PGAM4 PGK2 PGAM2 ENO3 ENO1 PFKP PFKL PGK1 MAP4K2 HOOK3 FOXK1 FOXK2
